Set: PMC8278601-13287 2021 2431 MOESM1 ESM.xls-Chrond-exos Vs MSC-Exos-Unnamed 5 MSC
Species: Homo sapiens
Database: Enrichr library Rummagene transcription factors
Study: PMC8278601
Set type: gene sets mined from supplementary tables of open-access papers
Resource: https://rummagene.com/

Genes (43):
AEBP2, CRIM1, PRKAR1B, DNMT3A, LRP5, ATP2A3, RPS21, GRIN2D, LMF1, SRPK1, CEMIP, LPAR1, TSC2, ITGAL, SLC1A5, LMO1, TRIM6, PLXNA1, PSMC6, EARS2, SLC38A10, GAPDH, TMEM258, BRWD3, SLC9A1,
PPP6R1, ZC3H7B, RPLP2, APP, H2AC12, PIF1, GTPBP3, MAP2K2, RARB, TPCN1, FGFR1, NR4A3, VPS51, CFAP161, GPBP1L1, NDUFB2, CERS6, SEC31A
